Organism: Dictyostelium discoideum
Source: Gene Ontology annotations
Aspect: biological process
Evidence codes: IDA direct assay

Genes annotated directly (1):
- kif1 (kinesin family member 1): involved in, IDA PMID:10545495

GO term: plus-end-directed organelle transport along microtubule
The directed movement of an organelle towards the plus end of a microtubule, mediated by motor proteins. This process begins with the attachment of an organelle to a microtubule, and ends when the organelle reaches its final destination.
Identifier: GO:0072386
Synonyms: microtubule plus-end-directed organelle localization
Parent terms: is a organelle transport along microtubule
Child terms with annotated genes: plus-end-directed vesicle transport along microtubule (1)
